Organism: Homo sapiens
Source: PANTHER Pathway, Enrichment Map gene sets

Genes (3):
- PHGDH (phosphoglycerate dehydrogenase)
- PSAT1 (phosphoserine aminotransferase 1)
- PSPH (phosphoserine phosphatase)

Pathway: Serine glycine biosynthesis
Identifier: P02776
